# mlia

Organism: Homo sapiens
Source: Harmonizome dataset GeneRIF Biological Term Annotations
Set type: biological term
Association: gene-biological term associations from literature-supported statements describing functions of genes
Measurement: association by literature curation

Genes (8):
- SPRY4 (sprouty RTK signaling antagonist 4)
- AXIN2 (axin 2)
- MSX1 (msh homeobox 1)
- TGFA (transforming growth factor alpha)
- WNT10A (Wnt family member 10A)
- PAX9 (paired box 9)
- SPRY2 (sprouty RTK signaling antagonist 2)
- EDA (ectodysplasin A)
